TG(18:3(6Z,9Z,12Z)/22:4(7Z,10Z,13Z,16Z)/22:2(13Z,16Z))
Homo sapiens, Harmonizome dataset HMDB Metabolites of Enzymes

Link: http://www.hmdb.ca/metabolites/HMDB53143
Set type: metabolite
Association: protein-metabolite associations by manual literature curation
Measurement: association by literature curation

Genes (34):
- APOA1 (apolipoprotein A1)
- APOA4 (apolipoprotein A4)
- APOA5 (apolipoprotein A5)
- APOB (apolipoprotein B)
- APOC3 (apolipoprotein C3)
- APOE (apolipoprotein E)
- CD36 (CD36 molecule (CD36 blood group))
- CEL (carboxyl ester lipase)
- CES1 (carboxylesterase 1)
- CETP (cholesteryl ester transfer protein)
- CPT1A (carnitine palmitoyltransferase 1A)
- CPT1B (carnitine palmitoyltransferase 1B)
- CPT2 (carnitine palmitoyltransferase 2)
- DGAT1 (diacylglycerol O-acyltransferase 1)
- DGAT2 (diacylglycerol O-acyltransferase 2)
- LIPA (lipase A, lysosomal acid type)
- LIPC (lipase C, hepatic type)
- LIPE (lipase E, hormone sensitive type)
- LIPF (lipase F, gastric type)
- LIPG (lipase G, endothelial type)
- LPL (lipoprotein lipase)
- MGLL (monoglyceride lipase)
- MOGAT1 (monoacylglycerol O-acyltransferase 1)
- MOGAT2 (monoacylglycerol O-acyltransferase 2)
- MOGAT3 (monoacylglycerol O-acyltransferase 3)
- MTTP (microsomal triglyceride transfer protein)
- P4HB (prolyl 4-hydroxylase subunit beta)
- PLB1 (phospholipase B1)
- PNLIP (pancreatic lipase)
- PNLIPRP1 (pancreatic lipase related protein 1)
- PNLIPRP2 (pancreatic lipase related protein 2 (gene/pseudogene))
- PNPLA3 (patatin like domain 3, 1-acylglycerol-3-phosphate O-acyltransferase)
- PNPLA4 (patatin like domain 4, phospholipase and triacylglycerol lipase)
- SLC27A1 (solute carrier family 27 member 1)
